Organism: Danio rerio
Source: ZFIN single-gene phenotypes, by affected structure or process
Aspect: zebrafish anatomy

Genes whose perturbation gives this phenotype (5):
- chd7 (chromodomain helicase DNA binding protein 7): (decreased amount) AB + MO2-chd7 ZDB-PUB-180122-2; (decreased amount) chd7<ck004a/ck004a> ZDB-PUB-180122-2
- foxi1 (forkhead box i1): (apoptotic process increased process quality) foxi1<hi3747Tg> ZDB-PUB-030425-24
- smad5 (SMAD family member 5): (malformed) smad5<b1100/b1100>; y1Tg ZDB-PUB-140429-9
- wls (Wnt ligand secretion mediator): (decreased object quality) AB + MO1-wls ZDB-PUB-150503-1
- wnt5b (wingless-type MMTV integration site family, member 5b): (decreased object quality) wnt5b<ti265/ti265> ZDB-PUB-150503-1

Phenotype: pharyngeal pouch 2
Identifier: ZFA:0001130
Synonyms: pharyngeal pouches 2
Parent terms: is a pharyngeal pouches 2-6
